Transcription factor: NOTO (notochord homeobox)
Species: Homo sapiens
Database: ChEA3 tissue library, other lower GI
Content: genes co-expressed with the factor in samples of this tissue

Co-expressed genes (300):
KRT19P1, RP13-638C3.6, GGTLC1, C1orf141, CFHR1, RP11-382J24.2, HNRNPA1P76, CTD-2063L20.1, RP4-633I8.3, TMEM14DP, C5orf52, ARL6IP1P3, DBNDD1, RPSAP33, RPS7P9, XXYAC-YRM2136_A.2, ABC7-42391500H16.4, GARIN6, IGHV5-78, GS1-393G12.13, AQP7P4, TAL2, RP11-162O14.1, RP11-162O14.2, AC079248.1,
HSPD1P16, RP11-190G13.4, HSP90B2P, RP11-597G23.1, DSG1, SLC4A1APP1, TMEM169, MEIOSIN, CTD-2318O12.1, PORCN, U2AF1L4, MANSC1, RP11-288G3.3, NPIPB7, FRG2, RNF133, ABBA01000934.1, SENP8, RPS7P11, DYNC1I2P1, LYPD5, OR5G5P, PANX2, RPS12P23, RP11-341N2.5,
AL353898.1, FRMD8P1, AP5S1, PADI1, SEPTIN7P1, SRGAP1, RPL19P11, AC026271.5, POLR3DP1, LLFOS-48D6.2, RP11-252O18.3, GPAA1P1, SPDYE13, MTCYBP22, RP11-613F7.1, RP11-532L16.1, AC079355.1, S100A11P1, CTD-2301A4.3, RP1-228H13.2, AC110926.4, VPS53, GPER1, DDX10P2, RP11-567M21.3,
ADAMTSL2, KRT16P3, CTC-479C5.12, ATP8B3, OCEL1, ISCA2P1, IL18BP, VCY, VCY1B, RP11-166B14.1, TRMT112P6, BHLHE22, BNIP3P25, CTB-134H23.3, KDSR, SVOP, ARHGEF39, RP4-728D4.3, ARMC10, H2BC27P, HARS1, RP11-159H10.1, BORCS8, TCHP, DGCR6,
RP11-570L14.1, RP11-566K19.12, PKNOX2, SNX27, GATD1, KDM4B, ZC3H13, SLC27A5, ZDHHC8BP, CTB-95D12.1, LYPLA2P3, KLK10, RP11-386M24.4, BRD9P2, CNDP1, C1orf35, CICP27, RPS27P15, REM2, PDE10A, ZNF250, GIGYF2, TSPAN1, INGX, H2BC26,
CASTOR1, CACNG6, CEP89, HOXB4, RPS6KA2, PSORS1C2, TRIM73, TFAP2B, MRPS26, LIMK2, DUSP8P1, PPP5D1P, RP3-509I19.1, NAP1L4P1, ZNF2, ZNF688, CTRC, RP11-395L14.13, RP5-837I24.1, AGAP14P, LCN1, CYP17A1, RP11-454F8.2, PLIN5, AC006014.7,
CLPTM1L, AC009963.5, CABP7, RP11-345J13.1, EPS8L1, BLOC1S3, CLBA1, FOXA2, NPM1P33, RP11-459A10.1, TCF23, PABPC1P3, SERF1A, RABL2B, S1PR2, PTCD1, RP11-382D8.5, GTPBP3, LA16C-431H6.6, ZNF713, CMTM7, C15orf40, TLCD3B, R3HDM4, POU3F1,
SNRNP35, WDR97, ADGRF2P, RAB5CP1, DOCK8-AS1, RP11-788M5.3, SRARP, MGAT4C, MACROD1, DCDC2B, NMT1, FRG1, ANKRD55, GFRAL, DHODH, TMEM156, SLPI, AC010886.2, LCN6, ZNF835, PHF20, SPRYD4, IARS2P1, SLC12A3, P2RY11,
SFSWAP, PRR29, SLC45A2, SGO2, NBPF17P, TMEM213, PRLHR, SEC11A, AS3MT, HM13, MPI, SACK1H, RP11-24B13.2, FAM193A, CCT5P2, FSCN3, DYNC1I2, MTATP6P1, MESD, SYAP1, NANOG, KCNK6, ZSCAN10, NHERF2, AC005077.7,
CHURC1-FNTB, MAGEB10, IWS1, EIF3FP1, DPP9, USP9YP3, ZNF90, AP3D1, FEM1A, MPHOSPH8, RP11-779O18.2, COQ6, GAST, NEK8, AC104534.3, LARP1B, GPR4, CTA-313A17.3, RPL13P2, ANKRD30B, ECI1, EIF5B, DDX27, RAB13, NRDE2,
GADD45GIP1, ZRSR2, DUSP8P2, BRS3, RPL29P25, SPATA33, OR13I1P, HINFP, ALDH8A1, RSBN1L, HSP90B3P, RP11-331G2.6, XRRA1, NUCKS1P1, HYI, ELMOD3, RILPL2, YAF2, ZNF829, SNX22, POLR2J3, HOXB6, CYP3A43, TTC16, C16orf95,
TSPAN15, SLC26A8, RPLP0P2, SPCS2, AC068657.2, A4GALT, CCDC163, CCL16, KRT7, RP11-193H5.7, DDX51, TARM1, KCNJ15, EDN1, TIPE1, RP5-961K14.2, POLR3K, NBPF9, DFFA, RGS14, EIF2S2, RASD1, SELENOS, LRRC4, HMGB1P10
